ZKSCAN2 (zinc finger with KRAB and SCAN domains 2)
Homo sapiens, ChEA3 tissue library, upper GI

Content: genes co-expressed with the factor in samples of this tissue

Co-expressed genes (300):
IGSF22, MORC1, NPM1P24, GOLGA2P9, SLC10A1, MIR1915HG, KCNF1, AKAP11, FOXO1, AC007229.3, BAD, ZNF662, FRMD5, TMEM187, SLC25A11, PTPRN2, PNLIPRP2, RP11-172F4.2, SSH3, SELENOI, C6orf163, TMEM214, SRRM4, RP11-401N16.2, COA4,
TIMM8A, PADI4, POLR3GL, BCRP2, KIF5C, PLK4, SRM, SRR, RPL23AP7, RP11-574F21.3, RPL13AP2, CATSPERD, SLC39A11, YME1L1, GCLC, ARF6, ZNF12, HDX, PSMD7, TMEM62, CTC-550B14.1, TMEM86A, THOC2, ADORA3, DHRS1,
HEXA, SMKR1, TSSK3, TNFRSF19, RPL7P32, TRIM44, KIAA2013, RPL23AP74, STAU2, REV3L, RP11-465N4.2, NABP2, IQCE, MCCC1, PALM2AKAP2, GRSF1, METTL3, CHIC2, GS1-124K5.12, LIN54, PPP1R35, RP11-452D2.2, CIP2A, VIRMA, TOB2,
USP16, RP11-353H3.1, RARA, TRAPPC3, SSPOP, PRKAB2, VAMP1, PDE4A, LZTS2, CCDC159, CORT, CDYL, GALNS, SFT2D3, RP11-263K19.8, RP3-419C19.2, AL590762.7, MTCO2P20, CMC4, RP11-524C21.1, RPL5P2, AC015922.5, EIF3KP2, DPPA3, TANGO2,
C11orf68, ZNF443, CABLES1, RP11-685B14.3, HNRNPA1P14, ACO1, ZNF396, SEPTIN8, ARHGAP11B, MTCO3P12, IPO8, CMBL, GLIS2, RABGEF1, EPHB2, TMEM78, CEP19, GPAA1, FAM53B, MRPL17, ANKRD46, LSM2, HIC1, HNRNPLL, STAC2,
INO80C, SYT17, SBDSP1, FANCD2, RPL7P1, CEP41, CNNM1, FLG2, BNIPL, NIM1K, ASNSD1, EPAS1, KCTD7, MTLN, LRRTM3, OTOA, RNF2, CT55, BCAR1, RASSF8, MTHFD1, GTF2H1, GRM8, MGME1, TMEM39A,
CCL8, MFGE8, RBBP7, DAQB-331I12.15, CENPBD2P, KPNA3, SKA2, LSM11, CCDC149, KNG1, AP1G2, CIDEC, DGCR8, CD177P1, NKAPP1, THTPA, AC006116.20, ZBTB1, PSPN, ZNF418, TM6SF2, AC126365.1, ZNF655, CTC-559E9.13, RP11-395C17.1,
RP11-317B7.2, UQCRC2P1, MTRNR2L7, CFL1P7, SLC25A5P3, MBLAC2, TMEM167A, CENPS-CORT, SF3B5, RPL35AP32, POM121L8P, GINS4, POLR2M, CD28, TOMM70, ACAD10, EIF1P7, CASP5, PSMD10P2, RP11-613H2.2, SUGP1, KCNIP1, TMEM245, GUCA2A, NBPF26,
PBRM1, THOC5, RAB3GAP1, MEA1, SNUPN, RP11-52B19.10, SLC26A3, RP13-582O9.6, C1GALT1C1L, ATP5PF, AL138479.3, CERK, MEIS3P1, MROH2B, PCDHGB1, RP11-8L18.2, MAPK11, FBXL8, SLC22A20P, TPTEP1, ZNF91, TMEM131L, EPB41L5, ZNF286B, KL,
CDC42P6, FAM184A, SRGAP2D, PACS1, CYP4Z1, FFAR2, CCNL1, RP11-762I7.5, DHX15, PEX5L, RP11-100N21.1, TUBAP2, DPM1, GOLM2, AGAP7P, TMEM25, ARGFXP1, NPR1, TBC1D23, MRPL37P1, RP11-744K17.8, EGLN1, IMPACT, RWDD2A, DCLK2,
FAM106A, EEF1A1P11, RP11-170N16.2, ZFYVE26, ACTN2, RP11-347H15.2, AC073900.4, GASK1B, PCDHB5, FAM111A, RPL36AP43, ZCCHC12, ABC13-48559800H2.1, MOAP1, IGKV2D-28, CIR1P1, IFITM10, ELK4, GDF11, H2AX, ZNF571, ZNF561, RWDD3, PTAR1, RP11-212P7.1,
PDE1A, AZI2, TBC1D26, C4B, FSCN2, CMA1, GRM5, ZNF101, IK, ZNF8, STIMATE, NUDCD1, DPY19L2P2, RP11-463H24.1, SCN7A, DACH1, RP11-497H16.8, PLGLB1, NLRP3, RP3-347M6.2, HSD17B11, DTX1, ARPC3P1, CYP3A7-CYP3A51P, NOTCH2NLA
